UCHL1
Homo sapiens, Harmonizome dataset Pathway Commons Protein-Protein Interactions

ubiquitin carboxyl-terminal esterase L1 (ubiquitin thiolesterase). The protein encoded by this gene belongs to the peptidase C12 family. This enzyme is a thiol protease that hydrolyzes a peptide bond at the C-terminal glycine of ubiquitin. This gene is specifically expressed in the neurons and in cells of the diffuse neuroendocrine system. Mutations in this gene may be associated with Parkinson disease.[provided by RefSeq, Sep 2009] (NCBI Entrez Gene Database, 7345)

Link: http://www.ncbi.nlm.nih.gov/gene/7345
Set type: interacting protein
Association: protein-protein associations from low-throughput or high-throughput protein-protein interaction data
Measurement: association by data aggregation

Genes (252):
BEND3, NAP1L1, HSPB1, YWHAZ, DPYSL2, LTN1, TPI1, HSPA8, CCDC14, DSP, GSTM1, GAPDH, GRB10, GEMIN4, RANBP9, CALCOCO2, DNM1, NEFM, RRBP1, SEC16A, WDR82, MARK1, PTPN11, SPTAN1, DDAH1,
PRKDC, IKBKE, UBC, MDM2, PGK1, USP48, GFAP, MAP1B, NEFL, CALU, MBP, BPNT1, MSR1, FBXO2, EGFR, UBE2I, EXOC4, DSG1, VHL, YWHAB, MAP3K5, ACTB, EIF5A, CKB, FAR1,
HSPA6, IQGAP3, ADRA2A, PSMB3, ALDOA, CRISPLD2, NCAM1, HADHA, TUBA4A, STXBP1, GNAI1, MRPL16, SVOPL, PPIB, ASPH, EIF1B, EXOC1, LPCAT2, ITGA11, RAB3C, MIF, TUBB3, PGD, HIRIP3, TRAF3,
XPOT, TUBA1B, TUBA1C, ENO3, PSMA5, UBE2K, SGPL1, JUND, CDK4, PPP3R1, MYH9, PCP4L1, SPATA24, PSMA1, CKMT1A, DTD1, SQOR, PGAM1, PEBP1, SNCA, ATP1A1, CDK2, RBM8A, USP20, CRYAB,
EIF6, MYO1C, CNTNAP2, ATP6V1G2, HNRNPA2B1, ERC2, TP53, MAG, OXCT1, TUBB4B, HSPA5, CDKN1B, PPIA, COPS5, TUBA1A, EMD, PMAIP1, MAPRE1, CALB1, HADHB, MARK2, TNIK, GDI2, CDKN2A, GPC4,
TRAF6, PRDX1, CAB39, PSMB6, FLNA, FH, DCD, ADRA2B, PFDN2, NSF, LAMP2, HRNR, RNH1, ADRB2, KRT4, PSMA3, DNAJA1, TUBA4B, USP21, PSMA6, HBA2, RAB35, GDI1, YBX1, SH3BGRL2,
RPS27A, TINF2, RBM45, TERF2IP, HSPA9, UPF3B, TNFRSF1A, PSMB7, PSMA4, SLC5A3, HSP90AA1, FLG2, E2F1, NUP188, IGHG1, TAF1, S100A7, ANKRD28, ECH1, FUCA1, CDK5, LOX, TRIM54, ANKAR, THBS1,
CBX1, SLC25A3, DYNLL1, PRKCI, PPP6R3, MARK3, UNG, TRIM21, UTRN, CALM1, CDK6, MDH1, RCN2, APBB1, ANGPT2, USP15, UBE3B, CPLX1, USP28, PSMB2, PSMB1, ATP5F1A, NMRAL1, PCP4, UBB,
RAB14, ALB, BOLA2, KRT17, CDK1, SMN2, APP, GEMIN2, LDHAL6A, SYN2, PSMA7, ADRA2C, TUBB, SKP1, RPTOR, FYCO1, DDB1, TUBB6, PLA2G2A, FSCN1, TWF2, UBE2V1, IQCB1, PSMB5, CEP290,
MAX, PEA15, FLNC, SERPINH1, MCC, ANXA2, HNRNPF, QDPR, TUBB2A, NUDT3, PAFAH1B1, DRC4, TUBB8, CDIPT, PSMA2, MYC, VAMP2, ATG5, CKM, TRIM63, EEF1A1, AKT1, NEDD8, CTNNB1, DNAH1,
RAB1A, GUK1
